Organism: Homo sapiens
Source: DSigDB
Evidence: approved drug, PubChem bioassay activity

Targets (3):
- ADORA3 (adenosine A3 receptor): IC50 0.00177 uM
- ADRB1 (adrenoceptor beta 1): Ki 0.17 uM; IC50 0.26 uM; IC50 0.6 uM; IC50 1.313 uM
- ADRB2 (adrenoceptor beta 2): IC50 14.634 uM

Compound: atenolol
